# SR 144528

Organism: Homo sapiens
Source: DSigDB
Evidence: text mining of abstracts

Genes named with it (3):
- CNR1 (cannabinoid receptor 1): PMID 22289684, 24467410, 21930339, 20132133, 22325096, 22325096
- FAAH (fatty acid amide hydrolase): PMID 21740924, 21930339, 23069585, 20375198, 22749865, 24682422
- CNR2 (cannabinoid receptor 2): PMID 22289684, 24467410, 21930339, 23652588, 20132133, 25101848
